folate reductase activity
Mus musculus, Gene Ontology annotations

Catalysis of the reaction: 7,8-dihydrofolate + NADP+ = folate + NADPH + H+.

Identifier: GO:0033560
Parent terms: is a oxidoreductase activity, acting on the CH-NH group of donors, NAD or NADP as acceptor
Aspect: molecular function
Evidence codes: IDA direct assay

Genes annotated directly (1):
- Dhfr (dihydrofolate reductase): enables, IDA (part of tetrahydrofolate biosynthetic process; occurs in cytosol) PMID:730776
